Pathway: renin-angiotensin cascade pathway
Species: Rattus norvegicus
Database: Rat Genome Database Pathway Ontology annotations
Description: The renin-angiotensin cascade (RAS) generates a number of bioactive peptides with diverse physiological and pathophysiological functions. RAS exerts vasoconstriction, vasodilation or vascular remodeling, cell proliferation or anti-proliferation effects, depending on which angiotensin peptide generates the signaling. Some of these features are also shared by the kallikrein-kinin system (KKS); the two systems can interact and cross-talk.
Identifier: PW:0000492
Parent terms: is a peptide and protein hormone metabolic pathway; part of cardiovascular system homeostasis pathway
Child terms with annotated genes: angiotensin signaling pathway (41)
Evidence codes: IDA direct assay; IEA electronic annotation; IMP mutant phenotype; ISO sequence orthology; TAS traceable author statement

Genes annotated directly (17):
- Ace (angiotensin I converting enzyme): IMP PMID:10642323; IEA from KEGG; ISO PMID:15638741
- Ace2 (angiotensin converting enzyme 2): IEA from KEGG; ISO PMID:15638741; ISO PMID:16520407
- Agt (angiotensinogen): IDA PMID:12242043; IMP PMID:11282364; IEA from KEGG; 1 more
- Agtr1a (angiotensin II receptor, type 1a): TAS PMID:16141358; IEA from KEGG
- Agtr1b (angiotensin II receptor, type 1b): TAS PMID:16141358; IEA from KEGG
- Agtr2 (angiotensin II receptor, type 2): TAS PMID:15158138; IEA from KEGG
- Anpep (alanyl aminopeptidase, membrane): IDA PMID:16537183; IEA from KEGG
- Atp6ap2 (ATPase H+ transporting accessory protein 2): ISO PMID:18376005
- Cma1 (chymase 1): TAS PMID:15638741; IEA from KEGG
- Enpep (glutamyl aminopeptidase): IDA PMID:16537183; IEA from KEGG; ISO PMID:15638741
- Igf2r (insulin-like growth factor 2 receptor): IDA PMID:11247783; TAS PMID:16672920
- Lnpep (leucyl and cystinyl aminopeptidase): IMP PMID:11282364; TAS PMID:15687842; IEA from KEGG
- Mas1 (MAS1 proto-oncogene, G protein-coupled receptor): TAS PMID:15687842; IEA from KEGG; ISO PMID:16520407
- Mme (membrane metallo-endopeptidase): IMP PMID:10642323; IEA from KEGG; ISO PMID:15638741; 1 more
- Ren (renin): IDA PMID:11247783; IDA PMID:12242043; TAS PMID:16672920; 2 more
- Renbp (renin binding protein): IDA PMID:11726282
- Rnpep (arginyl aminopeptidase): IDA PMID:16537183

Genes annotated directly: IEA from KEGG (7):
Cpa3 Ctsa Ctsg Mcpt8l2 Mcpt8l3 Nln Thop1

Further genes annotated to more specific terms (28):
Dusp1, Pdpk1, Jak2, Grk2, Gnaq, Mtus1, Ccl2, Ptpn6, Tyk2, Erbb3, Gnai2, Grk3, Grk6, Grk5, Olr1, Gna11, Agtrap, Cnksr1, Arrb2, Gnai3, Slc9a6, Prkcz, Rgs2, Timp3, Zbtb16,
Arap1, Pla2g6, Arrb1
